congenital myasthenic syndrome 4C
Homo sapiens, GenCC gene-disease validity submissions

Identifier: MONDO:0012157

Genes (1):
- CHRNE (cholinergic receptor nicotinic epsilon subunit): strong (autosomal recessive, Genomics England PanelApp); definitive (autosomal recessive, Natera)
